D-lactate dehydrogenase (NAD+) activity
Macaca mulatta, Gene Ontology annotations

Catalysis of the reaction: (R)-lactate + NAD+ = H+ + NADH + pyruvate.

Identifier: GO:0008720
Parent terms: is a D-lactate dehydrogenase activity; is a (2R)-2-hydroxyacid dehydrogenase (NAD+) activity
Aspect: molecular function
Evidence codes: IBA biological aspect of ancestor

Genes annotated directly (1):
- LDHD (lactate dehydrogenase D): enables, IBA
